# familial febrile seizures 11

Organism: Danio rerio
Source: Alliance of Genome Resources disease annotations
Evidence codes: IEA electronic annotation

A familial febrile seizures that has material basis in homozygous mutation in the CPA6 gene on chromosome 8p13.2.

Associated genes (1):
- cpa6 (carboxypeptidase A6): implicated via orthology, IEA based on CPA6 (Hsa)

Identifier: DOID:0111308
Synonyms: familial febrile convulsions 11; FEB11
Parent terms: is a familial febrile seizures
